ATP-dependent H2AZ histone chaperone activity
Nakaseomyces glabratus CBS 138, Gene Ontology annotations

A histone chaperone that mediates the exchange of histone H2A-H2B dimer and histone H2AZ-H2B dimers in a nucleosome, driven by ATP hydrolysis. Some chaperones insert H2AZ-H2B dimers and remove H2A-H2B, while others do the opposite.

Identifier: GO:0140849
Synonyms: ATP-dependent H2A.Z histone chaperone activity
Parent terms: is a ATP-dependent histone chaperone activity
Aspect: molecular function
Evidence codes: IEA electronic annotation

Genes annotated directly (2):
- CAGL0F05159g: enables, IEA
- CAGL0H06391g: enables, IEA
